Organism: Homo sapiens
Source: Harmonizome dataset HPO Gene-Disease Associations
Set type: phenotype
Association: gene-phenotype associations by mapping disease genes to disease phenotypes
Measurement: association by data aggregation

Genes (8):
- P3H2 (prolyl 3-hydroxylase 2)
- COL11A1 (collagen type XI alpha 1 chain)
- NR2E3 (nuclear receptor subfamily 2 group E member 3)
- CRB1 (crumbs cell polarity complex component 1)
- VCAN (versican)
- COL9A2 (collagen type IX alpha 2 chain)
- COL18A1 (collagen type XVIII alpha 1 chain)
- COL2A1 (collagen type II alpha 1 chain)

Gene set: vitreoretinal degeneration
Gradual deterioration of the vitreous humor and retina. (Human Phenotype Ontology, HP_0000655)
Link: http://compbio.charite.de/hpoweb/showterm?id=HP:0000655
